Subcutaneous Hemorrhage MP:0031152
Mus musculus, Enrichr library MGI Mammalian Phenotype Level 4 2024

Set type: genes associated with a phenotype
Resource: http://www.informatics.jax.org/

Genes (9):
- Plxnd1 (plexin D1)
- F13a1 (coagulation factor XIII, A1 subunit)
- Fras1 (Fraser extracellular matrix complex subunit 1)
- Vkorc1 (vitamin K epoxide reductase complex, subunit 1)
- F2 (coagulation factor II)
- Itga2b (integrin alpha 2b)
- Fga (fibrinogen alpha chain)
- Zfp36l2 (zinc finger protein 36, C3H type-like 2)
- Arhgap31 (Rho GTPase activating protein 31)
